Disease: periapical periodontitis
Species: Mus musculus
Database: Alliance of Genome Resources disease annotations
Description: Inflammation of the PERIAPICAL TISSUE. It includes general, unspecified, or acute nonsuppurative inflammation. Chronic nonsuppurative inflammation is PERIAPICAL GRANULOMA. Suppurative inflammation is PERIAPICAL ABSCESS.
Identifier: DOID:823
Synonyms: Acute Nonsuppurative Periodontitis; Apical Periodontitis
Parent terms: is a periodontitis; is a Periapical Diseases
Child terms with annotated genes: suppurative periapical periodontitis (1); periapical granuloma (4)
Evidence codes: IEA electronic annotation

Associated genes (9):
- Ccl12 (C-C motif chemokine ligand 12): marker via orthology, IEA based on CCL7 (Hsa)
- Ccl2 (C-C motif chemokine ligand 2): marker via orthology, IEA based on Ccl2 (Rno)
- Ccl7 (C-C motif chemokine ligand 7): marker via orthology, IEA based on CCL7 (Hsa)
- Ccr2 (C-C motif chemokine receptor 2): marker via orthology, IEA based on Ccr2 (Rno)
- Ciita (class II transactivator): implicated via orthology, IEA based on Ciita (Rno)
- Cxcr2 (C-X-C motif chemokine receptor 2): marker via orthology, IEA based on Cxcr2 (Rno)
- Il17a (interleukin 17A): marker via orthology, IEA based on Il17a (Rno)
- Tbx21 (T-box 21): marker via orthology, IEA based on Tbx21 (Rno)
- Tnfrsf11b (tumor necrosis factor receptor superfamily, member 11b (osteoprotegerin)): marker via orthology, IEA based on Tnfrsf11b (Rno)

Further genes annotated to more specific terms (2):
- Ccr3 (C-C motif chemokine receptor 3)
- Elane (elastase, neutrophil expressed)
